Relations of Homo sapiens TMCC3 in MSigDB transcription factor motif sets, through Pathway Commons

TMCC3 has its expression controlled by MAZ.